Organism: Mus musculus
Source: miEAA, GO Annotations indirect mature

microRNAs (9):
mmu-miR-105, mmu-miR-1933-3p, mmu-miR-3074-2-3p, mmu-miR-324-3p, mmu-miR-431-5p, mmu-miR-503-5p, mmu-miR-669e-5p, mmu-miR-677-5p, mmu-miR-706

microRNA set: cellular response to luteinizing hormone stimulus (GO:0071373)
